Gene list: Mucopolysaccharidoses
Species: Homo sapiens
Database: Enrichr library DisGeNET
Set type: genes associated with a disease
Resource: https://www.disgenet.org

Genes (26):
APRT, EXTL3, CD34, TP53, SGSH, HGSNAT, DPEP1, IDS, CTSK, EGF, OGA, ALAS2, RPS27, IDUA, PRKG1, AAVS1, ABCB6, EXTL2, PDIA5, GUSB, TTK, NAGLU, MPEG1, ARSB, ARSG,
GALNS
